Organism: Homo sapiens
Source: Rat Genome Database disease ontology annotations
Evidence codes: IAGP association of genotype and phenotype

Genes annotated directly (2):
- TGFB3 (transforming growth factor beta 3): IAGP from ClinVar PMID:24798638; IAGP from ClinVar PMID:28492532
- TGFB2 (transforming growth factor beta 2): IAGP from ClinVar; IAGP from OMIM; IAGP from ClinVar PMID:16199547; 9 more

Disease: Loeys-Dietz syndrome 4
A Loeys-Dietz syndrome that has material basis in heterozygous mutation in the TGFB2 gene on chromosome 1q41.
Identifier: DOID:0070233
Synonyms: Aneurysm, aortic and cerebral, with arterial tortuosity and skeletal manifestations; LDS4
Parent terms: is a Loeys-Dietz syndrome
